PMC5308739 F3
Homo sapiens, Enrichr library PFOCR Pathways 2023

Study: PMC5308739
Set type: genes read from a pathway figure of a published paper
Resource: https://pfocr.wikipathways.org/

Genes (13):
FRK, EGF, TP53, RAC2, RAC3, EPO, BAD, RALA, KRAS, AKT3, TGFA, JAK1, EGFR
